Kinase: MAP3K19 (mitogen-activated protein kinase kinase kinase 19)
Species: Homo sapiens
Database: KEA3, STRING.bind library
Content: physical partners from STRING

Interacting proteins (27):
- SHANK2 (SH3 and multiple ankyrin repeat domains 2)
- PPP1R7 (protein phosphatase 1 regulatory subunit 7)
- A1BG-AS1 (A1BG antisense RNA 1)
- MAP3K4 (mitogen-activated protein kinase kinase kinase 4)
- RNASEL (ribonuclease L)
- DNAAF11 (dynein axonemal assembly factor 11)
- LRRK2 (leucine rich repeat kinase 2)
- LRRC9 (leucine rich repeat containing 9)
- CNTRL (centriolin)
- CEP97 (centrosomal protein 97)
- DRC3 (dynein regulatory complex subunit 3)
- LRRC49 (leucine rich repeat containing 49)
- LRRC43 (leucine rich repeat containing 43)
- PIDD1 (p53-induced death domain protein 1)
- LRRK1 (leucine rich repeat kinase 1)
- LRRC61 (leucine rich repeat containing 61)
- LRRC46 (leucine rich repeat containing 46)
- LRRIQ1 (leucine rich repeats and IQ motif containing 1)
- LRGUK (leucine rich repeats and guanylate kinase domain containing)
- SHANK1 (SH3 and multiple ankyrin repeat domains 1)
- LRRIQ3 (leucine rich repeats and IQ motif containing 3)
- DNAL1 (dynein axonemal light chain 1)
- CD40 (CD40 molecule)
- LRRC56 (leucine rich repeat containing 56)
- DNAAF1 (dynein axonemal assembly factor 1)
- LRRCC1 (leucine rich repeat and coiled-coil centrosomal protein 1)
- LRRC23 (leucine rich repeat containing 23)
